Organism: Mus musculus
Source: UniBind robust binding sites (part 5 of 5)
Method: ChIP-seq peaks with a well-placed motif match, within 1000 bases of a transcription start site; from most of the collection's experiments

Genes with a site, most supported first, continued:
Dlg1, Ubxn7, Rubcn, Snx4, Zfp148, 1700007L15Rik, Gm49706, Sec22a, ENSMUSG00000052192, Parp14, Wdr5b, Gm10092, ENSMUSG00000079595, Gm49653, Polq, ENSMUSG00000084602, Gsk3b, ENSMUSG00000097576, 4932412D23Rik, Boc, Mir3081, Cd200r4, Trat1, Ift57, Gm22422,
Cpox, Or5k8, Crybg3, Arl13b, Pros1, ENSMUSG00000050299, Gm30726, 1700063K16Rik, Gabpa, Atp5pf, Gm10791, Gm49226, Hemk2, Rwdd2b, ENSMUSG00000116885, ENSMUSG00000116536, Scaf4, Urb1, ENSMUSG00000083226, Ifngr2, Tmem50b, Gm49722, Setd4, Cbr3, ENSMUSG00000116927,
Chaf1b, Gm48984, Pigp, Gm34035, ENSMUSG00000116838, Tmem242, Rsph3b, Gm49719, Ccr6, 1700010I14Rik, Igf2r, ENSMUSG00000089525, ENSMUSG00000092913, Gm49898, Smok2b, Tcte2, Gm49936, Pdcd2, Chd1, ENSMUSG00000043801, Lnpep, Zfp51, Gm49691, ENSMUSG00000117013, Zfp229,
Zfp995, Zfp944, Zfp758, Zfp946, Zfp213, Zfp13, Flywch2, Atp6v0c, Tbc1d24, Ccnf, Abca3, Abca17, Rps2, Snora64, Snora78, ENSMUSG00000090101, Ndufb10, Msrb1, Sstr5, Antkmt, Jmjd8, Mir3082, Gm16278, Capn15, 1700022N22Rik,
Mrpl28, Rgs11, Bak1, Lemd2, Gm10505, Smim29, ENSMUSG00000116884, Bltp3a, Def6, Brpf3, Gm49864, ENSMUSG00000117050, Rab44, Mtch1, Cmtr1, Gm50019, Dnah8, ENSMUSG00000118119, Pknox1, ENSMUSG00000093323, Gm50455, Cbs, Cryaa, 2310015A16Rik, Wiz,
ENSMUSG00000084600, Rasal3, Gm50038, Zfp811, Gm26693, Cyp4f41-ps, Zfp472, Zfp952, Zfp563, Marchf2, Rab11b, ENSMUSG00000090952, Cd320, Tapbp, Gm19412, B3galt4, ENSMUSG00000092383, Tap1, Psmb9, Atf6b, C2, 1110038B12Rik, Gm25744, Hspa1l, Hspa1a,
Ly6g6c, Bag6, Tubb5, Mir877, Gnl1, Prr3, H2-T23, H2-T22, Gm6034, ENSMUSG00000073405, BC023719, H2-T10, ENSMUSG00000092277, ENSMUSG00000092240, ENSMUSG00000092457, ENSMUSG00000092317, Gm20451, Polr1has, Polr1h, ENSMUSG00000106106, Tnfrsf21, 1700071M16Rik, Slc25a27, Cyp39a1, Enpp4,
Clic5, Aars2, Tmem151b, Slc35b2, Mrpl14, Tmem63b, Abcc10, Srf, Cul7, Rpl7l1, Tbcc, Ubr2, Trerf1, Mrps10, Tomm6, Tomm6os, Oard1, Dazl, Gm5094, Zfp119a, Ebi3, Sh3gl1, Ubxn6, Plin5, Kdm4b,
Rpl36, Vmac, Ndufa11, Crb3, Dennd1c, Efna5, Rab31, Ralbp1, Twsg1, ENSMUSG00000097282, Gm16519, Nlrc4, Yipf4, Ltbp1, Rasgrp3, Gpatch11, Qpct, Rmdn2, ENSMUSG00000117394, Galm, Morn2, Arhgef33, Gm10190, Cdkl4, Eml4,
Cox7a2l, Haao, Gm19696, ENSMUSG00000117393, ENSMUSG00000096415, Lrpprc, Prepl, Camkmt, Prkce, Epas1, Pigf, Cript, Ppp1r21, Nrxn1, Mettl4, 2700099C18Rik, Gm34804, Arhgap12, Rab18, Wac, ENSMUSG00000117505, Ccny, Rock1, Gprasp3, Cabyr,
Hrh4, Ss18, Kctd1, Garem1, Klhl14, Zfp24, Rmp24, Rprd1a, Tpgs2, AW554918, Pik3c3, ENSMUSG00000089529, Gypc, Stard4, Gm24432, Matr3, Slc23a1, Mzb1, Ube2d2a, ENSMUSG00000100320, Gm50399, Cystm1, Wdr55, Hdac3, Gm23205,
Gm15334, Nr3c1, Gm50397, Prelid2, Lars1, Tcerg1, Gpr151, Eif3j2, ENSMUSG00000093208, ENSMUSG00000046487, Tmed7, Eif1a, ENSMUSG00000117780, Commd10, ENSMUSG00000117588, Dtwd2, Gm16283, Dmxl1, Srfbp1, Snx2, 4933434P08Rik, Gm50385, Gm18087, Marchf3, Prrc1,
ENSMUSG00000086607, Gm23270, Rbm22, Pdgfrb, Gm26403, Hmgxb3, Arhgef37, Bvht, Pcyox1l, Adrb2, Gm9949, Napg, Wdr7, Gm50354, Gm50353, Gm46618, Pmaip1, Impa2, Prelid3a, Psmg2, Cep76, Cep192, 4930549G23Rik, Ldlrad4, Mc5r,
Mbd1, Acaa2, Gm23119, Rpl17, Smad7, Gm20544, Epg5, Adnp2, Rbfa, Atp9b, Gm52988, Tshz1, Ptgr3, Timm21, Rttn, Mir6359, Lrp5, ENSMUSG00000117739, Tcirg1, Aldh3b2, ENSMUSG00000024869, Nudt8, 4833408A19Rik, Tmem134, Pold4,
Kdm2a, Syt12, 2010003K11Rik, Ctsf, Actn3, Bbs1, Eif1ad, Banf1, Sart1, ENSMUSG00000117959, Drap1, Cfl1, Rnaseh2c, Sipa1, Map3k11, Pcnx3, Frmd8, Capn1, Syvn1, Sac3d1, Cdc42bpg, Esrra, Gpr137, Bad, Vegfb,
Otub1, Spindoc, Zfta, Plaat3, Gm25894, Stx5a, Tex54, Tmem223, Tmem179b, Taf6l, Ubxn1, Ganab, Tut1, Asrgl1, ENSMUSG00000024658, ENSMUSG00000118100, Gm50324, Rab3il1, Best1, Fads3, Fads2, Fen1, Tmem258, Syt7, Sdhaf2,
Ddb1, Tkfc, Cd6, Tmem132a, Prpf19, Zp1, Gm6501, ENSMUSG00000088598, Oosp1, Mrpl16, Or10q3, Or5b104, Or5b121, Or5b123, ENSMUSG00000084675, ENSMUSG00000046388, Ostf1, Nmrk1, Carnmt1, Trpm6, Gm50129, Cemip2, ENSMUSG00000118273, Apba1, Pip5k1b,
ENSMUSG00000117979, Gm50121, Gm26942, Slc1a1, Cdc37l1, Brd10, Gm50373, Ranbp6, ENSMUSG00000118374, Asah2, Rpl9-ps6, Lipa, Ifit2, Gm47735, Cep55, ENSMUSG00000069554, Fra10ac1, ENSMUSG00000118335, Noc3l, Gm27042, Zfp518a, Mir8092, Blnk, Lcor, Avpi1,
ENSMUSG00000092250, Lzts2, Lbx1, Btrc, ENSMUSG00000114673, Fbxl15, Actr1a, Trim8, Arl3, Sfxn2, Cnnm2, Calhm2, Calhm1, Sh3pxd2a, Gsto2, Cfap58, 1700001K23Rik, Rbm20, Gm16299, Zdhhc6, Vti1a, Tcf7l2, Fhip2a, B230217O12Rik, ENSMUSG00000117871,
Mir3086, ENSMUSG00000053117, ENSMUSG00000043623, Fam204a, Meig1, Dclre1c, Suv39h2, Prpf18, Optn, ENSMUSG00000081005, ENSMUSG00000118578, ENSMUSG00000080500, ENSMUSG00000080627, Mir466m, ENSMUSG00000102196, 8030442B05Rik, Rsu1, Gm13270, Trdmt1, Hacd1, Ehmt1, Zmynd19, Tprn, Man1b1, Dpp7,
Edf1, Phpt1, Ajm1, Camsap1, Gm13563, Agpat2, Abo, Surf4, Stkld1, Cacfd1, AA645442, Brd3, Wdr5, Gm25541, Gm13421, Gfi1b, Coq4, Trub2, Urm1, ENSMUSG00000039798, Odf2, Mir6997, Lrrc8a, ENSMUSG00000100747, Phyhd1,
Nup188, Dolk, Sh3glb2, 1700001O22Rik, Fubp3, Mir6998, Abl1, Gm13427, LOC139307843, Qrfp, Nup214, ENSMUSG00000090157, Pomt1, ENSMUSG00000086216, St6galnac4, St6galnac6, Ak1, Fpgs, Cdk9, Mir2861, Mir3960, Slc2a8, Garnl3, ENSMUSG00000084908, Gapvd1,
Gsn, Ttll11, Morn5, Ndufa8, Pdcl, Zbtb26, Gm44062, Golga1, Scai, Ppp6c, ENSMUSG00000099117, Orc4, Mbd5, Rbm43, Nmi, Rif1, Arl6ip6, Gpd2, ENSMUSG00000054181, Pkp4, Tanc1, Baz2b, ENSMUSG00000086603, Cd302, ENSMUSG00000088340,
Galnt3, Gm28638, Nostrin, Mettl5, ENSMUSG00000085735, Gm13631, Sp5, Hat1, Cdca7, ENSMUSG00000087176, Hoxd3, Mtx2, ENSMUSG00000082152, Nfe2l2, E030042O20Rik, Agps, Prkra, Ube2e3, Nup35, Itgav, Calcrl, Btbd18, Slc43a1, Gm13712, Or4c35,
Or4c3d, Madd, Arfgap2, Pex16, Trp53i11, Alkbh3, Fjx1, Cd59b, A930018P22Rik, Hipk3, Depdc7, Rcn1, Dnajc24, ENSMUSG00000074981, Lin7c, Ccdc34, Muc15, Lpcat4, Nutm1, ENSMUSG00000087910, ENSMUSG00000099470, Fsip1, Bmf, Chst14, Ccdc32,
Rtf1, Gm25857, Mga, Haus2, Lrrc57, Ubr1, Snord3b-ps2, Trp53bp1, Frmd5, B2m, Sord, ENSMUSG00000081219, Slc28a2b, Sema6d, Cep152, Secisbp2l, Gabpb1, ENSMUSG00000098024, Sppl2a, Ncaph, Snrnp200, 1810024B03Rik, Kcnip3, Bcl2l11, Zc3h6,
Gm10762, Polr1b, Snrpb, Ebf4, Ubox5, Fastkd5, Slc4a11, Dnaaf9, Atrn, ENSMUSG00000085566, Cenpb, Mavs, ENSMUSG00000082044, Rnf24, Smox, Lamr1-ps1, AU019990, Crls1, Gm14104, Kif16b, Rrbp1, Banf2, Ovol2, Zfp133-ps, Smim26,
Naa20, Ralgapa2, Thbd, Nxt1, Napb, Abhd12, Nanp, Nsfl1c, Fkbp1a, ENSMUSG00000087433, Psmf1, Tbc1d20, Gm14164, Cox4i2, Ttll9, ENSMUSG00000089898, Kif3b, Nol4l, Commd7, Efcab8, Cdk5rap1, Actl10, Necab3, Eif2s2, Itch,
ENSMUSG00000085317, Uqcc1, Ergic3, 6430550D23Rik, Nfs1, Romo1, ENSMUSG00000074629, ENSMUSG00000080880, Dsn1, Gm25129, ENSMUSG00000094247, Plcg1, Zhx3, Mir7003, Pkig, Ada, Tomm34, Stk4, Gm14302, Gm20458, Pigt, Zfp335, Zfp335os, Mmp9, Slc12a5,
Cd40, Slc35h1, Prex1, Ptgis, B4galt5, Snai1, ENSMUSG00000087684, Ripor3, Gm14236, Pard6b, ENSMUSG00000087648, Adnp, Atp9a, Gm11011, Zfp217, Mims2, Vapb, Ctsz, ENSMUSG00000082641, Zfp971, Mtg2, Ogfr, Ythdf1, Fndc11, Zgpat,
Arfrp1, Dnajc5, Zfp512b, Polr3k, Hey1, Fabp5, Myef2l, Fabp9, Gm37389, Lrrcc1, E2f5, Ythdf3, Cyp7b1, ENSMUSG00000082766, Hltf, Gm43525, Gm43671, Gm43672, Ect2, 1700125G22Rik, Mecom, Actrt3, Gpr160, Zmat3, Zfp639,
Mfn1, Ttc14, Gm43667, ENSMUSG00000106096, Zfp267, Ccna2, Gm43820, ENSMUSG00000106441, ENSMUSG00000105516, Mfsd8, Abhd18, Gm2011, ENSMUSG00000102715, 4930577N17Rik, Elf2, Setd7, Gm30074, Gm20402, Gm20750, Cog6, ENSMUSG00000085174, Exosc8, Alg5, Commd2, Ankub1,
Pfn2, Selenot, P2ry13, Gm9696, Dhx36, Plch1, Miso1, Slc33a1, Ssr3, ENSMUSG00000048916, Gm37131, Gm26442, Gm37822, Il12a, 1110032F04Rik, Gm17641, Golim4, ENSMUSG00000077487, Fnip2, 4930589L23Rik, Gm42476, Ctso, Tmem131l, Mnd1, Glt28d2,
Gm37240, Gm18403, Cd5l, Arhgef11, ENSMUSG00000093230, Mettl25b, Isg20l2, Naxe, ENSMUSG00000092876, Mir3093, Gm3764, Mir9-1, ENSMUSG00000096792, Pmf1, Slc25a44, Mir7011, Gm37584, Mex3a, Gm17146, ENSMUSG00000104333, ENSMUSG00000078684, Dap3, Fdps, ENSMUSG00000105204, Thbs3,
Muc1, Slc50a1, Flad1, Cks1b, Atp8b2, Ltap1, Ubap2l, Gm53012, Rps27, Jtb, Dennd4b, Gatad2b, ENSMUSG00000105350, S100a13, S100a1, Gm42674, Sprr1a, Them4, Rorc, Gm38411, ENSMUSG00000097515, Gm42463, Pogz, Pi4kb, Pip5k1a,
Gm43436, Rprd2, Prpf3, Gm26594, C920021L13Rik, H2ac19, ENSMUSG00000106587, Gm42743, H3c13, Gm20628, H2bc18, ENSMUSG00000097299, ENSMUSG00000097539, ENSMUSG00000097041, Polr3gl, Nudt17, Rnf115, Polr3c, Gm42782, Cd160, Fmo5, Notch2, Wars2, Gdap2, Wdr3,
ENSMUSG00000053957, Gm42941, Atp1a1, Mab21l3, Trim33, Gm43061, Gm25199, Gm15986, Gm43149, Rsbn1, ENSMUSG00000105659, Slc16a1, ENSMUSG00000089999, Rhoc, Cimap3, ENSMUSG00000106093, Chil3, Lamtor5, Slc6a17, Strip1, ENSMUSG00000078604, Amigo1, Cfap276, Elapor1, Gm43435,
Taf13, Wdr47, Prpf38b, ENSMUSG00000105509, Gm26358, Lrrc39, Gm43191, Agl, Frrs1, A730020M07Rik, Dnttip2, Gm4610, Bcar3, Gm42994, Gm43285, Mettl14, Gm43011, Gm43006, Pla2g12a, Gm43522, Gm42449, Npnt, Gm30484, Slc9b2, Gm43428,
Gm9408, Gm567, ENSMUSG00000105325, Adh1, Tspan5, Pkn2, 9530052C20Rik, Gm43646, Selenof, Hs2st1, Znhit6, 2410004B18Rik, Dnai3, Rpf1, ENSMUSG00000106515, 4930482G09Rik, Gm43400, Cryz, Tyw3, 1810013D15Rik, Cth, Lrrc40, Gm43362, ENSMUSG00000099186, ENSMUSG00000083186,
Ubxn2b, Ca8, Gm37386, Trp53inp1, Virma, Pdp1, 1700123M08Rik, ENSMUSG00000085027, Otud6b, Parail, Prdm13, Map3k7, Casp8ap2, Lyrm2, Slc35a1, Mob3b, C9orf72, ENSMUSG00000084828, Tzmp1, Topors, Ndufb6, 4930509K18Rik, Smu1, B4galt1, Bag1,
Chmp5, Aqp3, Ubap2, ENSMUSG00000065873, Kif24, Nudt2, Dctn3, Galt, Stoml2, ENSMUSG00000096974, Unc13b, Cd72, ENSMUSG00000087142, Tpm2, Gba2, Rgp1, Hint2, Rnf38, Polr1e, Tomm5, Ncbp1, Tstd2, Xpa, ENSMUSG00000082242, Anp32b,
Nans, Tgfbr1, Zfp189, Mrpl50, Smc2, Smc2os, ENSMUSG00000081504, Gng10, Ugcg, Pole3, 4933430I17Rik, Orm1, Orm3, Atp6v1g1, Gm24234, Tnfsf8, Trim32, Tlr4, Megf9, Gm11405, Snapc3, Haus6, Rps6, Cdkn2a, ENSMUSG00000095898,
Caap1, Ift74, Tm2d1, ENSMUSG00000088548, I0C0044D17Rik, Atg4c, E130102H24Rik, Gm12795, Leprot, Mier1, Dnai4, Slc35d1, Gm44037, Oma1, Gm12730, Bsnd, Pars2, Magoh, Cpt2, Scp2, Kti12, Rnf11, Foxd2, Foxd2os, Efcab14,
Mob3c, ENSMUSG00000028698, Ipp, Ccdc17, Nasp, Akr1a1, Hpdl, Gm22980, Snord38a, Rps8, Rnf220, ENSMUSG00000087228, ENSMUSG00000083446, Slc6a9, Dph2, St3gal3, Zfp691, Svbp, Ppcs, Zmynd12, Guca2b, Hivep3, Scmh1, Ctps1, Gm8439,
Zfp69, ENSMUSG00000086443, Mycl, Hpcal4, Gm12922, Akirin1, Utp11, Inpp5b, Mtf1, Dnali1, Meaf6, Gm12932, Mrps15, Phc2, A3galt2, Nhsl3, Txlna, Zcchc17, Snrnp40, Pum1, Srsf4, ENSMUSG00000102602, Gmeb1, Taf12, Trnau1ap,
Snora73b, Gm17300, Phactr4, Dnajc8, Gm13033, ENSMUSG00000087911, Map3k6, Wdtc1, Gpatch3, Gpn2, Arid1a, Hmgn2, Lin28a, Gm13061, Cd52, Pafah2, Stmn1, ENSMUSG00000092812, Paqr7, Mtfr1l, Ldlrap1, Rcan3, Fuca1, ENSMUSG00000088614, Kdm1a,
Ephb2, ENSMUSG00000101493, Eif4g3, Hp1bp3, Pink1, ENSMUSG00000098364, Camk2n1, Pla2g5, Iffo2, Aldh4a1, Szrd1, Spen, Plekhm2, Efhd2, Gm29367, Vps13d, 2510039O18Rik, Fbxo44, Fbxo2, Srm, Tardbp, Clstn1, Tmem201, Slc25a33, Gm13064,
Thap3, Phf13, Plekhg5, Icmt, Nphp4, A430005L14Rik, Lrrc47, Wrap73, Tprg1l, Pank4, Pex10, Rer1, Morn1, Ski, Prkcz, Cfap74, Slc35e2, Ccnl2, Mxra8, Mxra8os, Ube2j2, Sdf4, B3galt6, Gm25982, 9430015G10Rik,
Agrn, AW011738, Samd11, ENSMUSG00000111895, ENSMUSG00000106588, Gm43017, Krit1, Akap9, Gtpbp10, Cfap69, Steap1, Dmtf1, Gm31831, Speer4cos, Fam185a, Ccdc146, Napepld, Pmpcb, Orc5, 6030443J06Rik, ENSMUSG00000088170, Tomm7, Hycc1, Nup42, Slc4a2,
Agap3, ENSMUSG00000104190, Abcf2, 1700022A21Rik, Prkag2, Actr3b, Paxip1, Rbm33, Nom1, Drc1, Slc35f6, Mir5625, Tmem214, Khk, Gm9924, Ppm1g, Nrbp1, Gm9970, Gpn1, ENSMUSG00000107142, Gm43810, Gm43312, Ctbp1, Nkx1-1, Nsd2,
Gm42848, Gm42560, Lrpap1, Sorcs2, Tada2b, Cfap184, Bloc1s4, Gm43701, Mrfap1, Stx18, Gm42462, Fbxl5, Gm43182, ENSMUSG00000105519, Tapt1, Gm42984, Qdpr, Lap3, Dhx15, 9230114K14Rik, ENSMUSG00000077696, Gm6615, Gm43837, Klf3, ENSMUSG00000106205,
Rfc1, Ube2k, Gm42646, Gm43775, Gm43790, Commd8, Atp10d, Nfxl1, Tec, Fryl, Gm42732, Usp46, Rasl11b, Fip1l1, Gm43102, ENSMUSG00000107061, Clock, Gm7467, Hopx, ENSMUSG00000087541, Mir5098, Igfbp7, Fdcsp, Rufy3, ENSMUSG00000088949,
Naaa, Sdad1, Nup54, Gm6450, Sowahb, Gm43172, 2010109A12Rik, Ccni, Ccng2, Mrpl1, Anxa3, Paqr3, ENSMUSG00000045238, Cfap299, ENSMUSG00000089809, Hnrnpd, Enoph1, Gm15777, Gm36793, Cds1, Arhgap24, Klhl8, Thoc2l, Gm43302, Gbp6,
ENSMUSG00000099061, Gm29464, Zfp644, Gm28039, Cdc7, Ephx4, Gm42902, Gm26692, ENSMUSG00000105421, 4930428O21Rik, Snord21, Crlf2, ENSMUSG00000072762, ENSMUSG00000097140, Zfp932, ENSMUSG00000097863, Chfr, Golga3, ENSMUSG00000086247, Pgam5, A630023P12Rik, Ttc28, Gm42489, ENSMUSG00000099010, Gm43094,
Sart3, Iscu, Tmem119, Coro1c, Git2, Sppl3, Cabp1, Dynll1, ENSMUSG00000086368, A930005G22Rik, Rab35, 1110006O24Rik, Cit, Gm13842, Spring1, Rnft2, Tbx3, Hectd4, Acad10, Brap, Atxn2, Pheta1, ENSMUSG00000104719, Cux2, Hvcn1,
Tctn1, Vps29, Rad9b, Anapc7, Gm22965, Gm10064, Anapc5, Rhof, Bcl7a, ENSMUSG00000087336, Mlxip, Kntc1, Rsrc2, Hip1r, Gm37415, Kmt5a, Tmed2, Dhx37, Aacs, Slc15a4, Gm43474, Stx2, Nipsnap2, Chchd2l2, Nupr2,
Vkorc1l1, Tpst1, Ndufa12-ps, Gm43481, Gtf2i, Gm42885, Eln, Cldn13, Mettl27, Cldn3, Abhd11, Bud23, Dnajc30, Tbl2, Fzd9, Por, Ssc4d, Prkrip1, Cux1, Plod3, Znhit1, ENSMUSG00000106190, Gm43012, ENSMUSG00000081228, Agfg2,
Ap4m1, Mcm7, Mblac1, Zfp157, A430033K04Rik, Sun1, Cox19, Eif3b, Grifin, Ttyh3, Gna12, Foxk1, Ap5z1, ENSMUSG00000097559, Actb, Rnf216, Spdye4b, Rbak, Zfp316, BC030343, Ints15, Gm42501, Cyth3, ENSMUSG00000097287, Aimp2,
ENSMUSG00000079109, Arpc1a, Rnf6, Rpl21, Mtif3, Lnx2, Polr1d, Pdx1, Flt3, Gm26597, ENSMUSG00000107037, Gm15408, Gm15411, Gm43332, Gm43151, ENSMUSG00000107164, Gm43598, Gm43597, Pds5b, Stard13, ENSMUSG00000097321, Casd1, Pon3, Slc25a13, Sem1,
Asns, Rnps1-ps, Mios, Rpa3, Glcci1, A430035B10Rik, Coxfa4, Samtor, Mdfic, Cav1, Gm29591, Capza2, Gm43533, Cped1, Wasl, Gm26021, Calu, Smo, Ube2h, 1700095J07Rik, Klhdc10, Cep41, Copg2, ENSMUSG00000085321, ENSMUSG00000104030,
Gm42895, Chchd3, Lrguk, ENSMUSG00000081991, Akr1b10, Agbl3, Gm43748, Nup205, Creb3l2, Luc7l2, Hipk2, Tbxas1, Mkrn1, Gm10244, Adck2, Mrps33, Gm38294, Trbv12-2, Trbv13-3, ENSMUSG00000076477, Trbd2, Trbj2-3, Trbj2-4, Trbj2-5, Ephb6,
Or9a2, Tmem139, Casp2, Ezh2, Gm44141, Zfp786, Zfp398, Zfp956, Krabd3, Gm16630, Malsu1, Igf2bp3, Ccdc126, Pals2, Cycs, 5430402O13Rik, Spmip4, Hnrnpa2b1, Cbx3, ENSMUSG00000108145, Hoxa3, Gm28308, Hibadh, Gm24230, Ggct,
Lsm5, Kbtbd2, Vmn1r4, Ppm1k, Lancl2, Ccser1, ENSMUSG00000097924, Hpgds, Gm42889, Igkv14-130, Igkv14-126, Gm25910, Igkv11-125, Igkv11-118, Igkv11-114, Gm25436, Igkv14-111, Igkv2-109, ENSMUSG00000076530, Igkv15-101, Igkv10-96, Igkv10-95, Gm43586, Igkv6-32, Thnsl2,
Gm26628, St3gal5, 0610030E20Rik, Gm45051, Dok1, Aup1, Htra2, ENSMUSG00000079511, Ccdc142, Gm43890, B230319C09Rik, Stambp, Gm25054, Tex261, Nagk, Gm44011, ENSMUSG00000072950, Spr-ps1, Sfxn5, Smyd5, Alms1, Gm7542, Figla, Tia1, 2610306M01Rik,
Nfu1, Gkn1, ENSMUSG00000108120, Gm45140, Cnbp, ENSMUSG00000107798, Hmces, Gm26636, Rpn1, ENSMUSG00000107561, Sec61a1, Gm44430, Kbtbd12, Abtb1, Gm15612, Chchd6, Zxdc, Slc41a3, Iqsec1, Hdac11, Xpc, Lsm3, Gm45217, Slc6a6, Nr2c2,
Mrps25, Adamts9, Gm20696, Eif4e3, ENSMUSG00000084319, Rybp, Il5ra, Trnt1, Setmar, Mtmr14, Cpne9, Vhl, Irak2, Sec13, Atp2b2, Hrh1, Gm17482, ENSMUSG00000107704, Washc2, 9530062K07Rik, Marchf8, Gm44957, Zfp422, Gm44154, Rassf4,
Zfp637, Cacna1c, Ccdc77, Bcl2l13, ENSMUSG00000108125, Pex26, Usp18, Rps27a-ps3, Aicda, Gm16556, Apobec1, Phb2, Emg1, Grcc10, Rnu7, ENSMUSG00000107578, Pianp, Nop2, Iffo1, ENSMUSG00000030337, Cd9, ENSMUSG00000101162, Ndufa9, Akap3, Gm4968,
Gm38404, ENSMUSG00000056771, Tead4, ENSMUSG00000030363, Clec2h, Gm44067, Gm16186, Klrb1f, Klra7, Gm43984, ENSMUSG00000108263, Gm44448, Mansc1, Gm44238, Gm44401, Gm44069, Slco1a5, Pyroxd1, Recql, Golt1b, St8sia1, Rassf8, Itpr2, Rep15, Gm17216,
Sinhcaf, ENSMUSG00000085355, Gm25539, Gm22578, Dennd5b, Mir290a, Mir291a, Mir290b, Gm44151, Oscar, Tfpt, Prpf31, Rdh13, Hspbp1, Zfp524, Fiz1, Gm44973, Zfp865, Gm36371, Gm45069, Gm20715, Zfp418, ENSMUSG00000110243, Zik1, Zfp606,
Zscan18, ENSMUSG00000109594, Zfp329, Zfp110, 1810019N24Rik, Lig1, Zswim9, Kptn, Dhx34, C5ar2, Ap2s1, Strn4, Prkd2, Gng8, ENSMUSG00000108671, Ppp5c, Mill2, Pglyrp1, ENSMUSG00000086533, Irf2bp1, Qpctl, Snrpd2, ENSMUSG00000097266, Ercc2, Klc3,
Exoc3l2, Clasrp, Lncob1, Bcam, Gm26600, Bcl3, Ceacam16, Zfp93, Pinlyp, Xrcc1, Arhgef1, Dmac2, Ccdc97, Snrpa, Actmap, Itpkc, Shkbp1, ENSMUSG00000082016, Gm26891, Zfp780b, Psmc4, Dyrk1b, Timm50, Rps16, ENSMUSG00000077711,
Rinl, Ech1, Rasgrp4, Spred3, 2200002D01Rik, Gm17199, Zfp82, Zfp382, E130208F15Rik, ENSMUSG00000109049, Tmem147, Tmem147os, Gm10640, Gramd1a, ENSMUSG00000104113, Scgb1b3, Pdcd2l, Gm12774, Cebpg, ENSMUSG00000108333, Gpatch1, Ankrd27, Rgs9bp, Zfp507, E130304I02Rik,
ENSMUSG00000108332, Gm33989, AW146154, Gm20449, 2610021A01Rik, Zfp788, Zfp141, Zfp975, Siglecf, Nkg7, Ctu1, Klk8, 2310002F09Rik, Gm45127, 1700028J19Rik, 2410002F23Rik, Gm28496, Pold1, Napsa, Med25, Mir150, ENSMUSG00000110279, Gm45713, Flt3l, Kash5,
Slc6a16, Ftl1, ENSMUSG00000110350, Bcat2, Fut2b, Cyth2, Gm45444, Grwd1, ENSMUSG00000110020, Grin2d, Kdelr1, Tmem143, Syngr4, ENSMUSG00000110060, ENSMUSG00000094229, Sergef, Mir7056, Zdhhc13, E2f8, Gm2788, ENSMUSG00000109203, Gm37613, Nav2, Gm7336, Fancf,
Gm9357, Tubgcp5, Trpm1, Mphosph10, Mcee, Nsmce3, Gm10974, ENSMUSG00000109039, Asb7, Lins1, Igf1r, Gm44888, Rgma, A730056A06Rik, Gm44738, Gm45004, ENSMUSG00000087896, Det1, ENSMUSG00000108791, Fanci, Ticrr, Gm45203, Prc1, Fes, Zscan2,
Gm44899, Rps17, 2900076A07Rik, Ramac, Hdgfl3, Sh3gl3, Gm45089, Adamtsl3, Gm45838, Arnt2, Gm44704, Tmem126a, Gm44907, Ddias, Prcp, ENSMUSG00000054061, Tenm4, Gab2, Ndufc2, Rsf1, Aamdc, Rsf1os1, Clns1a, Rsf1os2, Pak1,
Myo7a, Acer3, Gm44980, Gm45591, Slco2b1, ENSMUSG00000109002, Ucp2, Fam168a, Fchsd2, Gm20476, Gm45548, Arap1, ENSMUSG00000110195, Clpb, Or52a5, Or51k1, Trim34a, Or52n20, Cavin3, Gm45667, Dnhd1, Taf10, Cyb5r2, Lmo1, Wee1,
Gm45515, Usp47, Bmal1, Far1, Psma1, Pde3b, Gm45155, Gm23229, Ccp110, Ldaf1, Sdr42e2, Gm27991, Cog7, Gm44987, Gga2, Plk1, ENSMUSG00000086942, Prkcb, Lcmt1, Il21r, Katnip, Gtf3c1, Rabep2, Coro1a, Taok2,
Tmem219, Kctd13, Sez6l2, Asphd1, Mylpf, Tbc1d10b, Zfp768, Zfp747l1, Zfp764l1, Zfp764, Zfp688, Rnf40, Cfap119, ENSMUSG00000099579, Orai3, Gm21974, Vkorc1, Prss36, Pycard, Gm45205, Rusf1, Inpp5f, Gm43580, Gm44672, Nsmce4a,
Gm10584, Lhpp, Eef1akmt2, Uros, Bccip, ENSMUSG00000081431, Ppp2r2d, Mapk1ip1, Bnip3, Pwwp2b, ENSMUSG00000110115, Adgra1, Utf1, ENSMUSG00000110257, Or13a28, Sigirr, Ptdss2, Gm5905, Hras, Lrrc56, Phrf1, Irf7, Tmem80, Deaf1, Slc25a22,
Chid1, Tollip, Mob2, Tnni2, Mrpl23, Mir675, ENSMUSG00000099143, H19, ENSMUSG00000098816, Cd81, R74862, Mrgpre, Gm16180, Insr, Pex11g, Saxo5, Zfp358, Mcoln1, Retn, Trappc5, Gm45231, Fcer2a, Map2k7, Gm49320, Snapc2,
Ctxn1, Elavl1, Gm45118, Gm36956, Shcbp1, Efnb2, ENSMUSG00000040467, Arglu1, Mir7654, Gm44789, 9530052E02Rik, Rab20, Naxd, Cars2, Ankrd10, Mir7238, ENSMUSG00000093319, Tubgcp3, 4931415C17Rik, Lamp1, Cdc16, Tdrp, BB014433, Mcph1, Spag11a,
Gm10060, Vps36, Thsd1, Vdac3, Plekha2, ENSMUSG00000110148, Gm45745, Tacc1, Gm31045, Ddhd2, Gm17484, Thap1, Brf2, Gm9951, ENSMUSG00000109869, Gm45349, Ppp1r3b, Gm45469, Eri1, Mfhas1, Trmt9b, AI429214, Tusc3, Mtmr7, Adam20,
Snx25, Gm15634, Helt, Acsl1, Cenpu, Irf2, Gm16675, Rwdd4a, Ing2, ENSMUSG00000074357, Cdkn2aip, E030037K01Rik, Hdnr, Galnt7, Klhl2, Gm45242, Tma16, Nat2, Nat3, Atp6v1b2, Lzts1, Gm20422, Atp13a1, Pbx4, Cilp2,
Tm6sf2, Borcs8, Rfxank, ENSMUSG00000079033, Crtc1, Klhl26, Crlf1, Isyna1, Pgpep1, Jund, Iqcn, Pde4c, Ccdc124, Rpl18a, Colgalt1, Unc13a, Jak3, ENSMUSG00000110685, Zfp709, Zfp882, Tpm4, Rab8a, Fam32a, Klf2, Eps15l1,
Gm45779, Calr3, 1700030K09Rik, Cherp, Sin3b, F2rl3, Large1, Nr3c2, Slc10a7, Otud4, Gypa, Noazfp, Scoc, Ndufb7, Pkn1, Asf1b, Gm10644, Misp3, Mir1199, Il27ra, Rfx1, C330011M18Rik, Brme1, Cc2d1a, Gm26887,
Trmt1, Mir7069, Syce2, Mast1, ENSMUSG00000118643, Hook2, Best2, Wdr83, Wdr83os, Man2b1, 1700051O22Rik, Siah1a, ENSMUSG00000074178, Heatr3, ENSMUSG00000055968, Mir7071, Brd7, Nod2, Gm6658, Gm45428, Rpgrip1l, Fto, Irx3, ENSMUSG00000046413, Gnao1,
Gm30606, Mt4, Mt3, Pllp, Adgrg5, Katnb1, Kifc3, Gm31224, Setd6, Tk2, Dync1li2, ENSMUSG00000110630, Phaf1, E2f4, Nutf2, Nfatc3, Esrp2, 1810019D21Rik, Pla2g15, Slc7a6, Slc7a6os, Prmt7, Tango6, Nqo1, Fcsk,
Aars1, Tmem231, Nudt7, Wwox, Maf, Hsd17b2, Mphosph6, ENSMUSG00000074065, Mlycd, Dnaaf1, Cox4i1, Emc8, Gm27021, Gm18709, Mthfsd, Mvd, Ankrd11, 2810013P06Rik, Spg7, Mir7079, Spata2l, Tubb3, Drc4, Ccsap, Taf5l,
Pgbd5, Cog2, 2310022B05Rik, Gm9172, Sprtn, Exoc8, Egln1, Sipa1l2, Tarbp1, Gm26397, Zfp1006, Dcun1d5, Dync2h1, Mmp13, Mmp8, Tmem123, Mir5618, Cfap300, Gm47089, Cep57, Fam76b, ENSMUSG00000111097, Sesn3, Panx1, Vstm5,
Bkgd, Taf1d, Gm22620, Gm24357, Gm23455, Smco4, Zfp26, Zfp426, Zfp846, Gm24067, Icam1, Pde4a, Slc44a2, Gm39302, Qtrt1, Gm16853, Yipf2, Timm29, Smarca4, Dock6, Ccdc159, Tmem205, Epor, Zfp653, Gm16845,
Gm49318, Ecsit, Elof1, Pigyl, Zfp810, Matcap2, Rp9, Npsr1, ENSMUSG00000111275, Eepd1, Acad8, Thyn1, Igsf9b, Prdm10, 4930517E14Rik, Nfrkb, Kcnj1, Gm27240, Kirrel3, Tirap, Hyls1, Pate2, Tmem218, Tbrg1, Gm48710,
Gm48814, ENSMUSG00000111511, ENSMUSG00000111167, Arhgef12, D630033O11Rik, Thy1, Gm20444, Hyou1, ENSMUSG00000111088, Rps25, Trappc4, Kmt2a, Cd3d, Bud13, ENSMUSG00000080401, Sdhd, Timm8b, Pih1d2, Nkapd1, Dlat, Ppp2r1b, Gm32742, Fdx1, Rdx, Exph5,
Npat, Atm, Gm22304, Ireb2, Psma4, AY074887, Ube2q2, Etfa, Isl2, Gm17226, Gm7435, Tspan3, Imp3, Snupn, Ptpn9, Ulk3, Cyp1a1, Ubl7, Sema7a, Ccdc33, Islr2, Stoml1, Loxl1, Nptn, Adpgk,
Rps11-ps1, Celf6, Myo9a, Senp8, 9230112J17Rik, ENSMUSG00000095956, Anp32a, Coro2b, Cln6, Gm22571, Gm23344, ENSMUSG00000094411, Gm48855, Ints14, Hacd3, Clpx, Rasl12, Gm17749, Gm16073, Csnk1g1, Ciao2a, Dapk2, Aph1c, Gm17098, Lactb,
M5C1000I18Rik, Vps13c, Mir3109, ENSMUSG00000086399, Gtf2a2, Rnf111, Mindy2, Gm10642, Zfp280d, Gm27253, Mns1, Rfx7, 4930509E16Rik, Pigb, Pigbos1, Rab27a, Rsl24d1, Arpp19, Myo5a, Gm21013, Gm47789, Gm47829, ENSMUSG00000087052, Cgas, Cox7a2,
Myo6, Sh3bgrl2, Ttk, Dop1a, Rwdd2a, Snx14, Snhg5, 9430037G07Rik, Tmed3, Dipk2a, Gm47168, Gk5, Rnf7, ENSMUSG00000062933, Slc25a36, Faim, Esyt3, Mras, Nck1, Msl2, Srprb, ENSMUSG00000085168, Uba5, Acad11, Gm46999,
ENSMUSG00000100346, Aste1, Nek11, Atp2c1, Pik3r4, Mir135a-1, ENSMUSG00000086296, Wdr82, Twf2, Tlr9, Alas1, Gm33564, Dusp7, Rpl29, Rad54l2, Rbm15b, Cish, 6430571L13Rik, Ifrd2, Gm16343, Mon1a, Mir7088, Dag1, Gm37401, Usp4,
Ccdc71, Dalrd3, Uqcrc1, Ccdc51, Tma7, Gm4644, Setd2, Arpp21, Trim71, Cmtm7, ENSMUSG00000111564, Stt3b, Zcwpw2, Azi2, Eomes, Golga4, Xirp1, Cx3cr1, ENSMUSG00000111792, Gm24044, Snora62, 5830454E08Rik, Gm34425, Ulk4, ENSMUSG00000110863,
Trak1, Gm26797, Limd1, ENSMUSG00000091661, 2010315B03Rik, Clcn5, Flicr, Ppp1r3f, Gpkow, Pim2, Pqbp1, Timm17b, Tbc1d25, 5730405O15Rik, Usp9x, Gpr34, Gm5383, Cdk16, Cfp, Gm5124, Dock11, Pgrmc1, Steep1, Upf3b, Nkap,
Lamp2, Zdhhc9, Utp14a, Aifm1, Mbnl3, Plac1, Mmgt1, Rbmx, Vma21, Cetn2, Nsdhl, Gm45015, Haus7, Idh3g, Ssr4, Hcfc1, Flna, ENSMUSG00000015290, Smim9, Gm8522, Gk, Pola1, Pdk3, Eif2s3x, ENSMUSG00000109459,
Gm14807, Igbp1, ENSMUSG00000085314, Gm14902, Slc7a3, Foxo4, Cxcr3, ENSMUSG00000084142, ENSMUSG00000099126, Zcchc13, Uprt, Atrx, Taf9b, P2ry10b, Brwd3, Diaph2, Nox1, Drp2, Btk, Rpl36a, Armcx4, B230119M05Rik, Zmat1, Zcchc18, Slc25a53,
Tbc1d8b, Vcf2, Fam120c, Tspyl2, Acot9, Bclaf3, Pdha1, ENSMUSG00000087505, Gm15201, Zrsr2, Siah1b, Piga, Gemin8, Gm15246, ENSMUSG00000086695

Transcription factor: Batf (basic leucine zipper transcription factor, ATF-like)
